nucleoside transmembrane transporter activity (GO:0005337)
Mus musculus, miEAA, GO Annotations indirect mature

microRNAs (2):
mmu-let-7b-5p, mmu-miR-30e-5p
